Set: protein phosphatase inhibitor activity
Species: Homo sapiens
Database: Harmonizome dataset GO Molecular Function Annotations 2015
Description: Stops, prevents or reduces the activity of a protein phosphatase, an enzyme that hydrolyzes phosphate groups from phosphorylated proteins. (Gene Ontology, GO_0004864)
Link: http://amigo.geneontology.org/amigo/term/GO:0004864
Set type: molecular function

Genes (33):
- PHACTR1 (phosphatase and actin regulator 1)
- URI1 (URI1 prefoldin like chaperone)
- PPP1R35 (protein phosphatase 1 regulatory subunit 35)
- PPP1R14B (protein phosphatase 1 regulatory inhibitor subunit 14B)
- CABIN1 (calcineurin binding protein 1)
- PPP1R14C (protein phosphatase 1 regulatory inhibitor subunit 14C)
- PPP1R11 (protein phosphatase 1 regulatory inhibitor subunit 11)
- PPP1R14A (protein phosphatase 1 regulatory inhibitor subunit 14A)
- PPP1R2 (protein phosphatase 1 regulatory inhibitor subunit 2)
- ELFN2 (extracellular leucine rich repeat and fibronectin type III domain containing 2)
- PPP1R37 (protein phosphatase 1 regulatory subunit 37)
- PPP1R9B (protein phosphatase 1 regulatory subunit 9B)
- SET (SET nuclear proto-oncogene)
- PPP1R36 (protein phosphatase 1 regulatory subunit 36)
- LMTK2 (lemur tail kinase 2)
- PTN (pleiotrophin)
- ENSA (endosulfine alpha)
- PPP1R8 (protein phosphatase 1 regulatory subunit 8)
- PHACTR3 (phosphatase and actin regulator 3)
- PPP1R26 (protein phosphatase 1 regulatory subunit 26)
- PPP1R1A (protein phosphatase 1 regulatory inhibitor subunit 1A)
- PPP1R10 (protein phosphatase 1 regulatory subunit 10)
- ELFN1 (extracellular leucine rich repeat and fibronectin type III domain containing 1)
- PPP1R27 (protein phosphatase 1 regulatory subunit 27)
- PPP1R14D (protein phosphatase 1 regulatory inhibitor subunit 14D)
- PHACTR2 (phosphatase and actin regulator 2)
- PPP1R1C (protein phosphatase 1 regulatory inhibitor subunit 1C)
- PPP1R1B (protein phosphatase 1 regulatory inhibitor subunit 1B)
- PPME1 (protein phosphatase methylesterase 1)
- ARPP19 (cAMP regulated phosphoprotein 19)
- PPP1R17 (protein phosphatase 1 regulatory subunit 17)
- SH3RF2 (SH3 domain containing ring finger 2)
- SAG (S-antigen visual arrestin)
